NPR3 (Homo sapiens): relations recorded in curated interaction databases

NPR3 interacts with CALCOCO2 (BioGRID) [PMID 33545068]; H1-1 (IntAct/BioGRID) [PMID 30021884]; HNRNPH1 (BioGRID) [PMID 26760575]; MAP1LC3B (BioGRID) [PMID 33545068]; NPPA (BioGRID/HPRD) [PMID 1309330, 1660465, 1672777, 2169733, 16870210]; NPPB (BioGRID/HPRD) [PMID 1309330, 1660465, 1672777, 16870210]; NPPC (BIND/BioGRID/HPRD) [PMID 1309330, 1660465, 1672777, 11533490]; SQSTM1 (BioGRID) [PMID 33545068]; TGOLN2 (BioGRID) [PMID 35696571]; TRIM25 (BioGRID) [PMID 29117863].